# SCF ubiquitin ligase complex

Organism: Xenopus laevis
Source: Gene Ontology annotations
Aspect: cellular component
Evidence codes: IEA electronic annotation; ISS sequence or structural similarity

A ubiquitin ligase complex in which a cullin from the Cul1 subfamily and a RING domain protein form the catalytic core; substrate specificity is conferred by a Skp1 adaptor and an F-box protein. SCF complexes are involved in targeting proteins for degradation by the proteasome. The best characterized complexes are those from yeast and mammals (with core subunits named Cdc53/Cul1, Rbx1/Hrt1/Roc1).

Genes annotated directly (1):
- skp1.L (S-phase kinase-associated protein 1 L homeolog): part of, ISS; IEA

Genes annotated directly: part of, IEA (10):
cul1.L cul1.S fbxl7.S fbxo9.L fbxo9.S fbxw5.S rbx1.L rbx1.S skp1.S skp2.L

Genes annotated directly: part of, ISS (7):
- fbxl5.L (F-box and leucine-rich repeat protein 5 L homeolog)
- arih1.L (ariadne RBR E3 ubiquitin protein ligase 1 L homeolog)
- fbxo31.L (F-box protein 31 L homeolog)
- fbxl15.L (F-box and leucine-rich repeat protein 15 L homeolog)
- ccnf.L (cyclin F L homeolog)
- fbxo31.S (F-box protein 31 S homeolog)
- fbxl17.L (F-box and leucine-rich repeat protein 17 L homeolog)

Identifier: GO:0019005
Synonyms: CDL1 complex; CRL1 complex; Cul1-RING ubiquitin ligase complex; cullin-RING ligase 1; SCF complex; Skp1/Cul1/F-box protein complex
Parent terms: is a cullin-RING ubiquitin ligase complex
